Relations of Homo sapiens MEOX2 in MSigDB transcription factor motif sets, through Pathway Commons

MEOX2 has its expression controlled by CEBPA; CEBPB; CRX; ESR1; FOXM1; FOXO4; HLF; LEF1; MAF; MAX; MEF2A; MEIS1; MYC; NKX2-1; PAX4; PITX2; RREB1; RUNX1; SREBF1; TBP.